# centrosome-templated microtubule nucleation

Organism: Danio rerio
Source: Gene Ontology annotations
Aspect: biological process
Evidence codes: IEA electronic annotation

The 'de novo' formation of a microtubule, in which tubulin heterodimers form metastable oligomeric aggregates from the centrosome.

Genes annotated directly (1):
- cep192 (centrosomal protein 192): involved in, IEA

Identifier: GO:0090222
Parent terms: is a microtubule nucleation by microtubule organizing center
